# mitotic G2 DNA damage checkpoint signaling

Organism: Rattus norvegicus
Source: Gene Ontology annotations
Aspect: biological process
Evidence codes: IBA biological aspect of ancestor; IEA electronic annotation; IMP mutant phenotype; ISO sequence orthology; ISS sequence or structural similarity

A mitotic cell cycle checkpoint that detects and negatively regulates progression through the G2/M transition of the cell cycle in response to DNA damage.

Genes annotated directly (11):
- Brcc3dc (BRCA1/BRCA2-containing complex, subunit 3, domain containing): involved in, IEA
- Chek1 (checkpoint kinase 1): involved in, IBA; ISO
- Cdk1 (cyclin-dependent kinase 1): acts upstream of or within, ISO | involved in, IBA
- Dtl (denticleless E3 ubiquitin protein ligase adapter): involved in, IBA; IEA; ISO
- Brsk2 (BR serine/threonine kinase 2): involved in, ISS PMID:15150265
- Taok3 (TAO kinase 3): involved in, ISS; IEA; ISO
- Nbn (nibrin): acts upstream of or within, ISO | involved in, IEA; ISS; IBA; ISO
- Clspn (claspin): involved in, IBA; IEA; ISO
- Babam1 (BRISC and BRCA1 A complex member 1): involved in, ISS; IBA; ISO
- Ccng1 (cyclin G1): involved in, IMP PMID:9464250
- Mre11 (MRE11 double strand break repair nuclease): acts upstream of or within, ISO | involved in, IBA

Genes annotated directly: involved in, IEA; ISO (6):
- Fzr1 (fizzy and cell division cycle 20 related 1)
- Donson (DNA replication fork stabilization factor DONSON)
- Brsk1 (BR serine/threonine kinase 1)
- Nop53 (NOP53 ribosome biogenesis factor)
- Foxn3 (forkhead box N3)
- Blm (BLM RecQ like helicase)

Genes annotated directly: involved in, ISS; ISO (9):
Uimc1, Taok1, Plk1, Brcc3, Taok2, Trim39, Babam2, Abraxas1, Cdk5rap3

Genes annotated directly: acts upstream of or within, ISO (4):
- Foxo4 (forkhead box O4)
- Ier3 (immediate early response 3)
- Mbd4 (methyl-CpG binding domain 4 DNA glycosylase)
- Syf2 (SYF2 pre-mRNA-splicing factor)

Genes annotated directly: involved in, ISO (10):
Atm, Brca1, C1h10orf90, Cdc14b, Cdkn1a, Creb3l1, Mbtps1, Mbtps2, Mrnip, Rint1

Identifier: GO:0007095
Synonyms: G2/M transition DNA damage checkpoint; mitotic cell cycle G2/M transition DNA damage checkpoint; mitotic G2 DNA damage checkpoint; signal transduction involved in G2 DNA damage checkpoint; signal transduction involved in G2/M transition DNA damage checkpoint; signal transduction involved in mitotic G2 DNA damage checkpoint
Parent terms: is a mitotic DNA damage checkpoint signaling; is a mitotic G2/M transition checkpoint
